Organism: Homo sapiens
Source: Harmonizome dataset GO Molecular Function Annotations 2025
Set type: molecular function
Association: gene-molecular function associations from curated gene annotations
Measurement: association by literature curation

Genes (85):
ASCC2, BIRC2, BUB3, CKS1B, CKS2, CXCR4, DDI2, DHX16, DNAAF10, DNAJB2, FAF1, FAF2, FBXO7, FBXW7, GGA3, HGS, HSPB1, IKBKG, ILRUN, KLF1, MAP3K7, MARCHF7, MARK4, MDM2, MVB12A,
MVB12B, N4BP1, NBR1, NEDD4, NOD1, NOD2, NPLOC4, NSFL1C, NUP62, OTUB1, OTUB2, OTULINL, PLAA, PRKN, RAD23A, RAD23B, RBCK1, RNASE7, RNF168, RNF185, RNF19B, RNF31, RNFT1, SHARPIN, SIRT2,
SMAD3, SPRTN, SQSTM1, TNFAIP3, TOLLIP, TOM1, TOM1L1, TOP2A, TRIM32, TSG101, UBAP1, UBAP1L, UBE2A, UBE2L6, UBE2N, UBR5, UBXN1, UBXN10, UBXN11, UBXN2A, UBXN2B, UBXN7, UBXN8, UCHL1, UCHL3,
UEVLD, USP13, USP21, USP25, USP33, USP5, USPL1, VPS28, VPS36, WDR48

Gene list: ubiquitin binding
Interacting selectively and non-covalently with ubiquitin, a protein that when covalently bound to other cellular proteins marks them for proteolytic degradation. (Gene Ontology, GO_0043130)
Link: http://amigo.geneontology.org/amigo/term/GO:0043130
